Disease: mitochondrial DNA depletion syndrome 6
Species: Rattus norvegicus
Database: Rat Genome Database disease ontology annotations
Description: A mitochondrial DNA depletion syndrome that is characterized by infantile onset of progressive liver failure, often leading to death in the first year of life, and has material basis in autosomal recessive inheritance of homozygous or compound heterozygous mutation in the mitochondrial inner membrane protein MPV17 gene on chromosome 2p23.
Identifier: DOID:0080125
Synonyms: mitochondrial DNA depletion syndrome 6 (hepatocerebral type); MPV17-associated hepatocerebral MDS; MPV17-related hepatocerebral mitochondrial DNA depletion syndrome; MPV17-RELATED MITOCHONDRIAL DNA MAINTENANCE DEFECT; MTDPS6; Navajo familial neurogenic arthropathy
Parent terms: is a autosomal recessive disease; is a mitochondrial DNA depletion syndrome; is a liver disease; is a peripheral nervous system disease; is a Nervous System Heredodegenerative Disorders
Evidence codes: ISO sequence orthology

Genes annotated directly (1):
- Mpv17 (mitochondrial inner membrane protein MPV17): ISO from CTD; ISO from OMIM; ISO from ClinVar PMID:16199547
